Organism: Mus musculus
Source: Rat Genome Database disease ontology annotations
Evidence codes: IAGP association of genotype and phenotype; ISO sequence orthology

Genes annotated directly (1):
- Otog (otogelin): IAGP from MouseDO; ISO from OMIM; ISO from ClinVar PMID:10655058

Disease: autosomal recessive nonsyndromic deafness 18B
An autosomal recessive nonsyndromic deafness that has material basis in mutation in the OTOG gene on chromosome 11p15.
Identifier: DOID:0110474
Synonyms: autosomal recessive deafness 18B; AUTOSOMAL RECESSIVE NONSYNDROMIC HEARING LOSS 18B; DFNB18B; OTOG-RELATED CONDITION; OTOG-RELATED DISORDERS
Parent terms: is a autosomal recessive nonsyndromic deafness; is a Autosomal Recessive Nonsyndromic Deafness 18
